Organism: Danio rerio
Source: Alliance of Genome Resources curated wild-type expression
Aspect: zebrafish anatomy

Genes expressed here (14):
- rhcgl1 (Rh family, C glycoprotein, like 1): (Larval:Day 4, immunohistochemistry) PMID:19279128
- ca2 (carbonic anhydrase 2): (Adult, RNA in situ) PMID:18805806
- rhcgb (Rh family C glycoprotein b): (Adult, immunohistochemistry) PMID:31852755
- asic4b (acid sensing ion channel subunit family member 4b): (Adult, immunohistochemistry) PMID:25722005
- slc26a4 (solute carrier family 26 member 4): (Adult, RNA in situ) PMID:19641131
- trpv6 (transient receptor potential cation channel, subfamily V, member 6): (Adult, RNA in situ) PMID:18805806; (Larval:Day 4, RNA in situ) PMID:15947067; 1 more
- igfbp5a (insulin like growth factor binding protein 5a): (Larval:Day 5, RNA in situ) PMID:20081093
- clcn2c (chloride voltage-gated channel 2c): (Adult, RNA in situ) PMID:26327813
- slc26a6.1 (solute carrier family 26 member 6, tandem duplicate 1): (Adult, RNA in situ) PMID:19641131
- slc9a3.2 (solute carrier family 9 member A3, tandem duplicate 2): (Adult, RNA in situ) PMID:17913841; (Adult, immunohistochemistry) PMID:31852755
- slc26a3.1 (solute carrier family 26 member 3): (Adult, immunohistochemistry) PMID:19641131; (Adult, RNA in situ) PMID:19641131
- rhag (Rh associated glycoprotein): (Larval:Day 4, immunohistochemistry) PMID:19279128
- mgp (matrix Gla protein): (Larval:Days 14-20, RNA in situ) PMID:16458082
- ankdd1b (ankyrin repeat and death domain containing 1B): (Larval:Day 4, RNA in situ)

Structure: gill filament
Portion of tissue that projects outward from the gill and is a thread-like, soft, red respiratory and excretory structure.
Identifier: ZFA:0000667
Synonyms: gill filaments
Parent terms: is a anatomical entity; is a portion of tissue; part of gill
